# Endocytosis (part 1 of 2)

Organism: Homo sapiens
Source: miEAA, KEGG mature

microRNAs (2059):
hsa-let-7a-2-3p, hsa-let-7a-3p, hsa-let-7a-5p, hsa-let-7b-3p, hsa-let-7b-5p, hsa-let-7c-3p, hsa-let-7c-5p, hsa-let-7d-5p, hsa-let-7e-5p, hsa-let-7f-1-3p, hsa-let-7f-2-3p, hsa-let-7f-5p, hsa-let-7g-3p, hsa-let-7g-5p, hsa-let-7i-5p, hsa-miR-1-3p, hsa-miR-1-5p, hsa-miR-100-5p, hsa-miR-101-3p, hsa-miR-103a-2-5p, hsa-miR-103a-3p, hsa-miR-103b, hsa-miR-105-5p, hsa-miR-106a-3p, hsa-miR-106a-5p,
hsa-miR-106b-5p, hsa-miR-107, hsa-miR-10a-5p, hsa-miR-10b-3p, hsa-miR-10b-5p, hsa-miR-1178-3p, hsa-miR-1178-5p, hsa-miR-1179, hsa-miR-1183, hsa-miR-1184, hsa-miR-1185-1-3p, hsa-miR-1185-2-3p, hsa-miR-1185-5p, hsa-miR-1193, hsa-miR-1197, hsa-miR-1199-3p, hsa-miR-1199-5p, hsa-miR-1200, hsa-miR-1202, hsa-miR-1203, hsa-miR-1204, hsa-miR-1205, hsa-miR-1206, hsa-miR-1207-3p, hsa-miR-1207-5p,
hsa-miR-122-3p, hsa-miR-122-5p, hsa-miR-1224-3p, hsa-miR-1225-3p, hsa-miR-1225-5p, hsa-miR-1226-3p, hsa-miR-1227-3p, hsa-miR-1227-5p, hsa-miR-1228-3p, hsa-miR-1228-5p, hsa-miR-1229-3p, hsa-miR-1229-5p, hsa-miR-122b-3p, hsa-miR-122b-5p, hsa-miR-1231, hsa-miR-1233-3p, hsa-miR-1233-5p, hsa-miR-1234-3p, hsa-miR-1236-3p, hsa-miR-1236-5p, hsa-miR-1237-3p, hsa-miR-1237-5p, hsa-miR-1238-3p, hsa-miR-1238-5p, hsa-miR-124-3p,
hsa-miR-124-5p, hsa-miR-1244, hsa-miR-1245a, hsa-miR-1245b-5p, hsa-miR-1247-3p, hsa-miR-1248, hsa-miR-1249-3p, hsa-miR-1249-5p, hsa-miR-1251-3p, hsa-miR-1252-3p, hsa-miR-1252-5p, hsa-miR-1253, hsa-miR-1255a, hsa-miR-1255b-2-3p, hsa-miR-1255b-5p, hsa-miR-1256, hsa-miR-1257, hsa-miR-125a-3p, hsa-miR-125a-5p, hsa-miR-125b-1-3p, hsa-miR-125b-2-3p, hsa-miR-125b-5p, hsa-miR-126-3p, hsa-miR-126-5p, hsa-miR-1260a,
hsa-miR-1260b, hsa-miR-1261, hsa-miR-1262, hsa-miR-1264, hsa-miR-1265, hsa-miR-1266-3p, hsa-miR-1266-5p, hsa-miR-1267, hsa-miR-1268a, hsa-miR-1268b, hsa-miR-127-3p, hsa-miR-127-5p, hsa-miR-1270, hsa-miR-1271-5p, hsa-miR-1272, hsa-miR-1273h-3p, hsa-miR-1273h-5p, hsa-miR-1275, hsa-miR-1276, hsa-miR-1277-3p, hsa-miR-1277-5p, hsa-miR-1278, hsa-miR-128-1-5p, hsa-miR-128-2-5p, hsa-miR-128-3p,
hsa-miR-1281, hsa-miR-1282, hsa-miR-1283, hsa-miR-1284, hsa-miR-1285-3p, hsa-miR-1286, hsa-miR-1287-5p, hsa-miR-1288-3p, hsa-miR-129-5p, hsa-miR-1290, hsa-miR-1291, hsa-miR-1292-3p, hsa-miR-1292-5p, hsa-miR-1293, hsa-miR-1294, hsa-miR-1295b-3p, hsa-miR-1295b-5p, hsa-miR-1296-3p, hsa-miR-1296-5p, hsa-miR-1297, hsa-miR-1298-3p, hsa-miR-1299, hsa-miR-1301-3p, hsa-miR-1302, hsa-miR-1303,
hsa-miR-1304-3p, hsa-miR-1304-5p, hsa-miR-1305, hsa-miR-1306-3p, hsa-miR-1306-5p, hsa-miR-1307-3p, hsa-miR-130a-3p, hsa-miR-130a-5p, hsa-miR-130b-3p, hsa-miR-130b-5p, hsa-miR-132-3p, hsa-miR-132-5p, hsa-miR-1321, hsa-miR-1322, hsa-miR-1323, hsa-miR-1324, hsa-miR-133a-3p, hsa-miR-133a-5p, hsa-miR-133b, hsa-miR-134-3p, hsa-miR-1343-3p, hsa-miR-1343-5p, hsa-miR-135a-5p, hsa-miR-135b-3p, hsa-miR-135b-5p,
hsa-miR-136-3p, hsa-miR-136-5p, hsa-miR-137-3p, hsa-miR-138-2-3p, hsa-miR-138-5p, hsa-miR-139-3p, hsa-miR-139-5p, hsa-miR-140-3p, hsa-miR-140-5p, hsa-miR-141-3p, hsa-miR-141-5p, hsa-miR-142-3p, hsa-miR-142-5p, hsa-miR-143-3p, hsa-miR-143-5p, hsa-miR-144-3p, hsa-miR-145-3p, hsa-miR-145-5p, hsa-miR-1468-3p, hsa-miR-146a-3p, hsa-miR-146a-5p, hsa-miR-146b-3p, hsa-miR-146b-5p, hsa-miR-1470, hsa-miR-147a,
hsa-miR-147b-3p, hsa-miR-148a-3p, hsa-miR-148a-5p, hsa-miR-148b-3p, hsa-miR-148b-5p, hsa-miR-149-3p, hsa-miR-149-5p, hsa-miR-150-3p, hsa-miR-150-5p, hsa-miR-151a-5p, hsa-miR-151b, hsa-miR-152-3p, hsa-miR-152-5p, hsa-miR-153-3p, hsa-miR-153-5p, hsa-miR-1537-3p, hsa-miR-1538, hsa-miR-154-3p, hsa-miR-154-5p, hsa-miR-155-5p, hsa-miR-1587, hsa-miR-15a-3p, hsa-miR-15a-5p, hsa-miR-15b-3p, hsa-miR-15b-5p,
hsa-miR-16-1-3p, hsa-miR-16-2-3p, hsa-miR-16-5p, hsa-miR-17-3p, hsa-miR-17-5p, hsa-miR-181a-2-3p, hsa-miR-181a-5p, hsa-miR-181b-2-3p, hsa-miR-181b-3p, hsa-miR-181b-5p, hsa-miR-181c-3p, hsa-miR-181c-5p, hsa-miR-181d-3p, hsa-miR-181d-5p, hsa-miR-182-3p, hsa-miR-182-5p, hsa-miR-1825, hsa-miR-1827, hsa-miR-183-3p, hsa-miR-183-5p, hsa-miR-185-3p, hsa-miR-185-5p, hsa-miR-186-3p, hsa-miR-186-5p, hsa-miR-187-5p,
hsa-miR-188-3p, hsa-miR-188-5p, hsa-miR-18a-3p, hsa-miR-18a-5p, hsa-miR-18b-5p, hsa-miR-1908-3p, hsa-miR-1908-5p, hsa-miR-1909-3p, hsa-miR-190a-3p, hsa-miR-190a-5p, hsa-miR-190b-5p, hsa-miR-191-5p, hsa-miR-1910-3p, hsa-miR-1911-3p, hsa-miR-1911-5p, hsa-miR-1912-3p, hsa-miR-1913, hsa-miR-1914-3p, hsa-miR-1914-5p, hsa-miR-1915-3p, hsa-miR-1915-5p, hsa-miR-192-3p, hsa-miR-192-5p, hsa-miR-193b-3p, hsa-miR-193b-5p,
hsa-miR-194-3p, hsa-miR-194-5p, hsa-miR-195-3p, hsa-miR-195-5p, hsa-miR-196a-3p, hsa-miR-196a-5p, hsa-miR-196b-5p, hsa-miR-197-3p, hsa-miR-197-5p, hsa-miR-1972, hsa-miR-1976, hsa-miR-199a-3p, hsa-miR-199a-5p, hsa-miR-199b-3p, hsa-miR-19a-3p, hsa-miR-19a-5p, hsa-miR-19b-1-5p, hsa-miR-19b-2-5p, hsa-miR-19b-3p, hsa-miR-200a-3p, hsa-miR-200b-3p, hsa-miR-200b-5p, hsa-miR-200c-3p, hsa-miR-200c-5p, hsa-miR-202-3p,
hsa-miR-202-5p, hsa-miR-203a-3p, hsa-miR-203a-5p, hsa-miR-203b-3p, hsa-miR-204-3p, hsa-miR-204-5p, hsa-miR-205-3p, hsa-miR-205-5p, hsa-miR-2052, hsa-miR-2053, hsa-miR-2054, hsa-miR-206, hsa-miR-208a-3p, hsa-miR-208a-5p, hsa-miR-208b-3p, hsa-miR-208b-5p, hsa-miR-20a-3p, hsa-miR-20a-5p, hsa-miR-20b-5p, hsa-miR-21-3p, hsa-miR-21-5p, hsa-miR-210-3p, hsa-miR-210-5p, hsa-miR-211-3p, hsa-miR-211-5p,
hsa-miR-2110, hsa-miR-2113, hsa-miR-2115-3p, hsa-miR-2115-5p, hsa-miR-2116-3p, hsa-miR-2116-5p, hsa-miR-2117, hsa-miR-212-3p, hsa-miR-214-3p, hsa-miR-214-5p, hsa-miR-215-5p, hsa-miR-216a-3p, hsa-miR-216a-5p, hsa-miR-216b-3p, hsa-miR-216b-5p, hsa-miR-217-5p, hsa-miR-218-2-3p, hsa-miR-218-5p, hsa-miR-219a-1-3p, hsa-miR-219a-2-3p, hsa-miR-219a-5p, hsa-miR-219b-3p, hsa-miR-22-3p, hsa-miR-22-5p, hsa-miR-221-3p,
hsa-miR-222-3p, hsa-miR-222-5p, hsa-miR-223-3p, hsa-miR-223-5p, hsa-miR-224-3p, hsa-miR-224-5p, hsa-miR-2276-3p, hsa-miR-2276-5p, hsa-miR-2277-3p, hsa-miR-2278, hsa-miR-2355-3p, hsa-miR-2355-5p, hsa-miR-2392, hsa-miR-23a-3p, hsa-miR-23a-5p, hsa-miR-23b-3p, hsa-miR-23b-5p, hsa-miR-23c, hsa-miR-24-3p, hsa-miR-2467-3p, hsa-miR-2467-5p, hsa-miR-25-3p, hsa-miR-25-5p, hsa-miR-2681-3p, hsa-miR-2681-5p,
hsa-miR-2682-3p, hsa-miR-2682-5p, hsa-miR-26a-5p, hsa-miR-26b-3p, hsa-miR-26b-5p, hsa-miR-27a-3p, hsa-miR-27a-5p, hsa-miR-27b-3p, hsa-miR-27b-5p, hsa-miR-28-3p, hsa-miR-28-5p, hsa-miR-2861, hsa-miR-2909, hsa-miR-296-3p, hsa-miR-296-5p, hsa-miR-297, hsa-miR-298, hsa-miR-299-3p, hsa-miR-299-5p, hsa-miR-29a-3p, hsa-miR-29a-5p, hsa-miR-29b-1-5p, hsa-miR-29b-3p, hsa-miR-29c-3p, hsa-miR-29c-5p,
hsa-miR-300, hsa-miR-301a-3p, hsa-miR-301a-5p, hsa-miR-301b-3p, hsa-miR-301b-5p, hsa-miR-302a-3p, hsa-miR-302b-3p, hsa-miR-302b-5p, hsa-miR-302c-3p, hsa-miR-302c-5p, hsa-miR-302d-3p, hsa-miR-302d-5p, hsa-miR-302e, hsa-miR-302f, hsa-miR-3064-3p, hsa-miR-3065-3p, hsa-miR-3065-5p, hsa-miR-3074-3p, hsa-miR-3074-5p, hsa-miR-30a-3p, hsa-miR-30a-5p, hsa-miR-30b-3p, hsa-miR-30b-5p, hsa-miR-30c-1-3p, hsa-miR-30c-2-3p,
hsa-miR-30c-5p, hsa-miR-30d-3p, hsa-miR-30d-5p, hsa-miR-30e-3p, hsa-miR-30e-5p, hsa-miR-31-3p, hsa-miR-31-5p, hsa-miR-3116, hsa-miR-3117-3p, hsa-miR-3117-5p, hsa-miR-3119, hsa-miR-3120-3p, hsa-miR-3120-5p, hsa-miR-3121-3p, hsa-miR-3121-5p, hsa-miR-3122, hsa-miR-3123, hsa-miR-3124-3p, hsa-miR-3124-5p, hsa-miR-3125, hsa-miR-3126-5p, hsa-miR-3127-3p, hsa-miR-3128, hsa-miR-3129-5p, hsa-miR-3132,
hsa-miR-3133, hsa-miR-3135b, hsa-miR-3136-5p, hsa-miR-3138, hsa-miR-3139, hsa-miR-3140-3p, hsa-miR-3140-5p, hsa-miR-3142, hsa-miR-3143, hsa-miR-3144-3p, hsa-miR-3144-5p, hsa-miR-3145-3p, hsa-miR-3145-5p, hsa-miR-3146, hsa-miR-3147, hsa-miR-3148, hsa-miR-3149, hsa-miR-3150a-3p, hsa-miR-3150a-5p, hsa-miR-3150b-3p, hsa-miR-3150b-5p, hsa-miR-3151-3p, hsa-miR-3151-5p, hsa-miR-3152-3p, hsa-miR-3152-5p,
hsa-miR-3153, hsa-miR-3154, hsa-miR-3155a, hsa-miR-3155b, hsa-miR-3156-5p, hsa-miR-3157-3p, hsa-miR-3157-5p, hsa-miR-3158-5p, hsa-miR-3159, hsa-miR-3160-3p, hsa-miR-3160-5p, hsa-miR-3161, hsa-miR-3162-3p, hsa-miR-3162-5p, hsa-miR-3163, hsa-miR-3164, hsa-miR-3165, hsa-miR-3166, hsa-miR-3167, hsa-miR-3168, hsa-miR-3169, hsa-miR-3170, hsa-miR-3173-3p, hsa-miR-3173-5p, hsa-miR-3174,
hsa-miR-3175, hsa-miR-3176, hsa-miR-3177-5p, hsa-miR-3178, hsa-miR-3179, hsa-miR-3180, hsa-miR-3180-3p, hsa-miR-3180-5p, hsa-miR-3182, hsa-miR-3183, hsa-miR-3184-5p, hsa-miR-3185, hsa-miR-3187-3p, hsa-miR-3187-5p, hsa-miR-3189-5p, hsa-miR-3190-3p, hsa-miR-3190-5p, hsa-miR-3191-3p, hsa-miR-3191-5p, hsa-miR-3192-3p, hsa-miR-3192-5p, hsa-miR-3194-3p, hsa-miR-3194-5p, hsa-miR-3196, hsa-miR-3198,
hsa-miR-3199, hsa-miR-32-3p, hsa-miR-32-5p, hsa-miR-3200-5p, hsa-miR-3201, hsa-miR-3202, hsa-miR-320a-3p, hsa-miR-320b, hsa-miR-320c, hsa-miR-320d, hsa-miR-320e, hsa-miR-323a-3p, hsa-miR-323a-5p, hsa-miR-324-3p, hsa-miR-324-5p, hsa-miR-325, hsa-miR-326, hsa-miR-328-3p, hsa-miR-328-5p, hsa-miR-329-3p, hsa-miR-329-5p, hsa-miR-330-3p, hsa-miR-330-5p, hsa-miR-331-3p, hsa-miR-331-5p,
hsa-miR-335-3p, hsa-miR-335-5p, hsa-miR-337-3p, hsa-miR-338-3p, hsa-miR-338-5p, hsa-miR-339-5p, hsa-miR-33a-3p, hsa-miR-33a-5p, hsa-miR-33b-5p, hsa-miR-340-3p, hsa-miR-340-5p, hsa-miR-342-3p, hsa-miR-342-5p, hsa-miR-345-3p, hsa-miR-34a-3p, hsa-miR-34a-5p, hsa-miR-34b-3p, hsa-miR-34b-5p, hsa-miR-34c-3p, hsa-miR-34c-5p, hsa-miR-3529-3p, hsa-miR-3529-5p, hsa-miR-3605-5p, hsa-miR-3606-3p, hsa-miR-3606-5p,
hsa-miR-3609, hsa-miR-361-3p, hsa-miR-361-5p, hsa-miR-3611, hsa-miR-3612, hsa-miR-3613-3p, hsa-miR-3614-3p, hsa-miR-3614-5p, hsa-miR-3615, hsa-miR-3616-3p, hsa-miR-3616-5p, hsa-miR-3617-3p, hsa-miR-3617-5p, hsa-miR-3619-3p, hsa-miR-3619-5p, hsa-miR-362-3p, hsa-miR-3620-3p, hsa-miR-3620-5p, hsa-miR-3622a-3p, hsa-miR-3622b-3p, hsa-miR-3622b-5p, hsa-miR-363-3p, hsa-miR-363-5p, hsa-miR-3646, hsa-miR-3648,
hsa-miR-3650, hsa-miR-3652, hsa-miR-3655, hsa-miR-3658, hsa-miR-3659, hsa-miR-365a-3p, hsa-miR-365a-5p, hsa-miR-365b-3p, hsa-miR-365b-5p, hsa-miR-3662, hsa-miR-3663-3p, hsa-miR-3663-5p, hsa-miR-3664-3p, hsa-miR-3664-5p, hsa-miR-3665, hsa-miR-3666, hsa-miR-3667-3p, hsa-miR-3667-5p, hsa-miR-3668, hsa-miR-367-3p, hsa-miR-367-5p, hsa-miR-3671, hsa-miR-3672, hsa-miR-3674, hsa-miR-3675-3p,
hsa-miR-3677-3p, hsa-miR-3678-3p, hsa-miR-3679-5p, hsa-miR-3680-3p, hsa-miR-3680-5p, hsa-miR-3681-3p, hsa-miR-3681-5p, hsa-miR-3682-3p, hsa-miR-3682-5p, hsa-miR-3684, hsa-miR-3685, hsa-miR-3688-3p, hsa-miR-3688-5p, hsa-miR-3689a-3p, hsa-miR-3689b-3p, hsa-miR-3689c, hsa-miR-3689d, hsa-miR-369-3p, hsa-miR-3690, hsa-miR-3691-3p, hsa-miR-3691-5p, hsa-miR-3692-3p, hsa-miR-370-3p, hsa-miR-370-5p, hsa-miR-3714,
hsa-miR-371a-5p, hsa-miR-371b-5p, hsa-miR-372-3p, hsa-miR-372-5p, hsa-miR-373-3p, hsa-miR-373-5p, hsa-miR-374a-3p, hsa-miR-374a-5p, hsa-miR-374b-3p, hsa-miR-374b-5p, hsa-miR-374c-5p, hsa-miR-375-3p, hsa-miR-376a-2-5p, hsa-miR-376a-3p, hsa-miR-376a-5p, hsa-miR-376b-3p, hsa-miR-376b-5p, hsa-miR-376c-3p, hsa-miR-376c-5p, hsa-miR-377-3p, hsa-miR-377-5p, hsa-miR-378a-3p, hsa-miR-378a-5p, hsa-miR-378b, hsa-miR-378c,
hsa-miR-378d, hsa-miR-378e, hsa-miR-378f, hsa-miR-378g, hsa-miR-378h, hsa-miR-378i, hsa-miR-378j, hsa-miR-379-3p, hsa-miR-379-5p, hsa-miR-380-3p, hsa-miR-380-5p, hsa-miR-381-3p, hsa-miR-382-5p, hsa-miR-383-3p, hsa-miR-383-5p, hsa-miR-384, hsa-miR-3909, hsa-miR-3910, hsa-miR-3911, hsa-miR-3912-3p, hsa-miR-3912-5p, hsa-miR-3913-3p, hsa-miR-3913-5p, hsa-miR-3914, hsa-miR-3915,
hsa-miR-3916, hsa-miR-3917, hsa-miR-3919, hsa-miR-3920, hsa-miR-3921, hsa-miR-3922-3p, hsa-miR-3922-5p, hsa-miR-3923, hsa-miR-3924, hsa-miR-3925-3p, hsa-miR-3925-5p, hsa-miR-3926, hsa-miR-3927-3p, hsa-miR-3928-3p, hsa-miR-3928-5p, hsa-miR-3929, hsa-miR-3934-5p, hsa-miR-3935, hsa-miR-3936, hsa-miR-3937, hsa-miR-3940-3p, hsa-miR-3940-5p, hsa-miR-3941, hsa-miR-3942-3p, hsa-miR-3942-5p,
hsa-miR-3943, hsa-miR-3944-5p, hsa-miR-3945, hsa-miR-3972, hsa-miR-3973, hsa-miR-3975, hsa-miR-3976, hsa-miR-3977, hsa-miR-3978, hsa-miR-409-3p, hsa-miR-409-5p, hsa-miR-410-3p, hsa-miR-411-3p, hsa-miR-411-5p, hsa-miR-412-3p, hsa-miR-421, hsa-miR-422a, hsa-miR-423-3p, hsa-miR-423-5p, hsa-miR-424-3p, hsa-miR-424-5p, hsa-miR-425-3p, hsa-miR-425-5p, hsa-miR-4251, hsa-miR-4252,
hsa-miR-4253, hsa-miR-4254, hsa-miR-4255, hsa-miR-4257, hsa-miR-4258, hsa-miR-4259, hsa-miR-4260, hsa-miR-4261, hsa-miR-4262, hsa-miR-4263, hsa-miR-4265, hsa-miR-4266, hsa-miR-4267, hsa-miR-4269, hsa-miR-4270, hsa-miR-4271, hsa-miR-4272, hsa-miR-4273, hsa-miR-4274, hsa-miR-4275, hsa-miR-4276, hsa-miR-4277, hsa-miR-4278, hsa-miR-4279, hsa-miR-4282,
hsa-miR-4283, hsa-miR-4284, hsa-miR-4286, hsa-miR-4287, hsa-miR-4289, hsa-miR-429, hsa-miR-4290, hsa-miR-4292, hsa-miR-4293, hsa-miR-4294, hsa-miR-4295, hsa-miR-4296, hsa-miR-4298, hsa-miR-4299, hsa-miR-4300, hsa-miR-4301, hsa-miR-4302, hsa-miR-4303, hsa-miR-4305, hsa-miR-4306, hsa-miR-4307, hsa-miR-4308, hsa-miR-4309, hsa-miR-431-5p, hsa-miR-4310,
hsa-miR-4311, hsa-miR-4314, hsa-miR-4316, hsa-miR-4317, hsa-miR-4319, hsa-miR-432-3p, hsa-miR-432-5p, hsa-miR-4320, hsa-miR-4322, hsa-miR-4323, hsa-miR-4324, hsa-miR-4325, hsa-miR-4326, hsa-miR-4328, hsa-miR-4329, hsa-miR-433-3p, hsa-miR-4330, hsa-miR-4418, hsa-miR-4420, hsa-miR-4421, hsa-miR-4422, hsa-miR-4423-3p, hsa-miR-4423-5p, hsa-miR-4424, hsa-miR-4425,
hsa-miR-4427, hsa-miR-4428, hsa-miR-4429, hsa-miR-4430, hsa-miR-4432, hsa-miR-4433a-3p, hsa-miR-4433a-5p, hsa-miR-4433b-3p, hsa-miR-4433b-5p, hsa-miR-4434, hsa-miR-4435, hsa-miR-4436a, hsa-miR-4436b-3p, hsa-miR-4436b-5p, hsa-miR-4437, hsa-miR-4438, hsa-miR-4439, hsa-miR-4441, hsa-miR-4442, hsa-miR-4443, hsa-miR-4446-3p, hsa-miR-4446-5p, hsa-miR-4447, hsa-miR-4448, hsa-miR-4449,
hsa-miR-4450, hsa-miR-4451, hsa-miR-4452, hsa-miR-4453, hsa-miR-4454, hsa-miR-4455, hsa-miR-4456, hsa-miR-4458, hsa-miR-4463, hsa-miR-4465, hsa-miR-4467, hsa-miR-4468, hsa-miR-4469, hsa-miR-4470, hsa-miR-4472, hsa-miR-4473, hsa-miR-4476, hsa-miR-4477a, hsa-miR-4477b, hsa-miR-4478, hsa-miR-448, hsa-miR-4480, hsa-miR-4481, hsa-miR-4482-3p, hsa-miR-4483,
hsa-miR-4485-5p, hsa-miR-4486, hsa-miR-4487, hsa-miR-4488, hsa-miR-4489, hsa-miR-4491, hsa-miR-4492, hsa-miR-4493, hsa-miR-4495, hsa-miR-4496, hsa-miR-4497, hsa-miR-4498, hsa-miR-449a, hsa-miR-449b-3p, hsa-miR-449b-5p, hsa-miR-449c-3p, hsa-miR-449c-5p, hsa-miR-4500, hsa-miR-4502, hsa-miR-4503, hsa-miR-4504, hsa-miR-4505, hsa-miR-4506, hsa-miR-4507, hsa-miR-4508,
hsa-miR-450a-1-3p, hsa-miR-450a-2-3p, hsa-miR-450a-5p, hsa-miR-450b-5p, hsa-miR-4510, hsa-miR-4511, hsa-miR-4512, hsa-miR-4513, hsa-miR-4514, hsa-miR-4516, hsa-miR-4517, hsa-miR-4518, hsa-miR-4519, hsa-miR-451a, hsa-miR-451b, hsa-miR-452-3p, hsa-miR-4520-2-3p, hsa-miR-4520-3p, hsa-miR-4522, hsa-miR-4524a-3p, hsa-miR-4524a-5p, hsa-miR-4524b-3p, hsa-miR-4524b-5p, hsa-miR-4525, hsa-miR-4528,
hsa-miR-4529-5p, hsa-miR-4531, hsa-miR-4533, hsa-miR-4534, hsa-miR-4535, hsa-miR-4536-5p, hsa-miR-4537, hsa-miR-4538, hsa-miR-4539, hsa-miR-454-3p, hsa-miR-455-3p, hsa-miR-4632-3p, hsa-miR-4632-5p, hsa-miR-4635, hsa-miR-4638-3p, hsa-miR-4638-5p, hsa-miR-4639-3p, hsa-miR-4640-3p, hsa-miR-4640-5p, hsa-miR-4641, hsa-miR-4643, hsa-miR-4644, hsa-miR-4645-3p, hsa-miR-4645-5p, hsa-miR-4646-5p,
hsa-miR-4648, hsa-miR-4649-3p, hsa-miR-4649-5p, hsa-miR-4650-3p, hsa-miR-4650-5p, hsa-miR-4651, hsa-miR-4652-5p, hsa-miR-4653-3p, hsa-miR-4653-5p, hsa-miR-4654, hsa-miR-4655-5p, hsa-miR-4656, hsa-miR-4657, hsa-miR-4658, hsa-miR-4659a-3p, hsa-miR-4659a-5p, hsa-miR-4659b-3p, hsa-miR-4659b-5p, hsa-miR-466, hsa-miR-4660, hsa-miR-4662a-3p, hsa-miR-4662a-5p, hsa-miR-4663, hsa-miR-4664-5p, hsa-miR-4665-5p,
hsa-miR-4666a-3p, hsa-miR-4667-3p, hsa-miR-4667-5p, hsa-miR-4668-3p, hsa-miR-4668-5p, hsa-miR-4669, hsa-miR-4670-3p, hsa-miR-4670-5p, hsa-miR-4671-3p, hsa-miR-4672, hsa-miR-4673, hsa-miR-4675, hsa-miR-4676-5p, hsa-miR-4677-3p, hsa-miR-4677-5p, hsa-miR-4678, hsa-miR-4680-3p, hsa-miR-4680-5p, hsa-miR-4681, hsa-miR-4682, hsa-miR-4683, hsa-miR-4684-3p, hsa-miR-4684-5p, hsa-miR-4685-3p, hsa-miR-4685-5p,
hsa-miR-4686, hsa-miR-4687-3p, hsa-miR-4687-5p, hsa-miR-4688, hsa-miR-4689, hsa-miR-4690-3p, hsa-miR-4690-5p, hsa-miR-4691-3p, hsa-miR-4691-5p, hsa-miR-4692, hsa-miR-4693-3p, hsa-miR-4694-3p, hsa-miR-4695-3p, hsa-miR-4695-5p, hsa-miR-4696, hsa-miR-4697-3p, hsa-miR-4697-5p, hsa-miR-4698, hsa-miR-4699-3p, hsa-miR-4700-5p, hsa-miR-4701-3p, hsa-miR-4701-5p, hsa-miR-4703-3p, hsa-miR-4703-5p, hsa-miR-4705,
hsa-miR-4706, hsa-miR-4707-3p, hsa-miR-4708-3p, hsa-miR-4708-5p, hsa-miR-4709-3p, hsa-miR-4709-5p, hsa-miR-4710, hsa-miR-4711-3p, hsa-miR-4711-5p, hsa-miR-4712-3p, hsa-miR-4713-5p, hsa-miR-4714-3p, hsa-miR-4715-3p, hsa-miR-4715-5p, hsa-miR-4716-3p, hsa-miR-4716-5p, hsa-miR-4717-5p, hsa-miR-4718, hsa-miR-4719, hsa-miR-4720-3p, hsa-miR-4720-5p, hsa-miR-4721, hsa-miR-4722-3p, hsa-miR-4722-5p, hsa-miR-4723-3p
